Phenotype: adipose tissue development
Species: Danio rerio
Database: ZFIN single-gene phenotypes, by affected structure or process
Description: The process whose specific outcome is the progression of adipose tissue over time, from its formation to the mature structure. Adipose tissue is specialized tissue that is used to store fat.
Identifier: GO:0060612
Parent terms: is a connective tissue development; part of animal organ development
Aspect: biological process

Genes whose perturbation gives this phenotype (4):
- ext2 (exostosin glycosyltransferase 2): (premature) ext2<to273b/to273b> ZDB-PUB-140513-351
- gh1 (growth hormone 1): (disrupted) gh1<wp22e1/wp22e1> ZDB-PUB-130322-8
- sox6 (SRY-box transcription factor 6): (decreased process quality) sox6<i292/i292> ZDB-PUB-160317-12
- fstl1a (follistatin like 1a): (disrupted) fstl1a<zf4105/zf4105> ZDB-PUB-241208-18
